Organism: Escherichia coli K-12
Source: Gene Ontology annotations
Aspect: biological process
Evidence codes: IDA direct assay

Genes annotated directly (1):
- moeA (molybdopterin molybdotransferase): acts upstream of or within, IDA PMID:12006571

GO term: molybdenum incorporation into molybdenum-molybdopterin complex
The incorporation of molybdenum into a molybdenum-molybdopterin complex.
Identifier: GO:0018315
Synonyms: molybdenum incorporation into metallo-pterin complex
Parent terms: is a metal incorporation into metallo-molybdopterin complex
